Organism: Drosophila melanogaster
Source: FlyBase phenotype annotations (phenotypic class, or the anatomical structure affected)

Genes whose perturbation gives this phenotype (1):
- SoxN (SoxNeuro): SoxN<GA1192> PMID:12183372

Phenotype: neuroblast NB4-3
Neuroblast that delaminates at S5 and generates 2-3 neurosecretory cells that project together out of the CNS via the transverse nerve in addition to interneurons (Schmid et al., 1999). In the embryo, one of these cells can be found in each hemisegment from S1-A9 (Birkholz et al., 2013; Urbach et al., 2016). In the larva, it resumes proliferation in all thoracic segments (Lacin and Truman, 2016). The neurons that develop from this neuroblast after larval hatching form postembryonic lineage 21.
Identifier: FBbt:00001423
Synonyms: lineage 21 neuroblast; lineage NB4-3 neuroblast; NB 21; neuroblast 21; neuroblast NB4-3
Parent terms: is a stage 5 neuroblast; is a segmentally-repeated neuroblast
